coronary stenosis
Xenopus tropicalis, Alliance of Genome Resources disease annotations

Narrowing or constriction of a coronary artery.

Identifier: DOID:4248
Synonyms: coronary artery stenoses; coronary artery stenosis; coronary stenoses
Parent terms: is a coronary artery disease; is a Coronary Disease
Child terms with annotated genes: coronary restenosis (22)
Evidence codes: IEA electronic annotation

Associated genes (11):
- apln (apelin): marker via orthology, IEA based on APLN (Hsa)
- cyp2r1 (cytochrome P450 family 2 subfamily R member 1): implicated via orthology, IEA based on CYP2R1 (Hsa)
- edn1 (endothelin 1): implicated via orthology, IEA based on EDN1 (Hsa)
- igf1 (insulin like growth factor 1): marker via orthology, IEA based on Igf1 (Rno)
- igf1r (insulin like growth factor 1 receptor): marker via orthology, IEA based on Igf1r (Rno)
- itgav (integrin subunit alpha V): implicated via orthology, IEA based on Itgav (Rno)
- lmcd1 (LIM and cysteine-rich domains 1): marker via orthology, IEA based on LMCD1 (Hsa)
- mdk (midkine): implicated via orthology, IEA based on Mdk (Rno)
- pecam1 (platelet and endothelial cell adhesion molecule 1): implicated via orthology, IEA based on PECAM1 (Hsa)
- phactr1 (phosphatase and actin regulator 1): implicated via orthology, IEA based on PHACTR1 (Hsa)
- tnfrsf11b (tumor necrosis factor receptor superfamily member 11b): marker via orthology, IEA based on TNFRSF11B (Hsa)

Further genes annotated to more specific terms (22):
bche cdh13 cxcl10 cxcl9 cxcr3.2 hmox1 itgb2 LOC100494295 LOC101731804 LOC116408605 LOC116408897 LOC116408899 lox mapk1 mbl2 mmp7 myc npy5r oaz1 tnf tp53 ucp3
